Disease: autosomal recessive nonsyndromic deafness 49
Species: Xenopus tropicalis
Database: Alliance of Genome Resources disease annotations
Description: An autosomal recessive nonsyndromic deafness that is characterized by prelingual onset with moderate to profound, stable hearing loss and has material basis in mutation in the MARVELD2 gene on chromosome 5q13.
Identifier: DOID:0110506
Synonyms: autosomal recessive deafness 49; AUTOSOMAL RECESSIVE NONSYNDROMIC HEARING LOSS 49; DFNB49; MARVELD2-RELATED CONDITION; MARVELD2-RELATED DISORDERS; neurosensory deafness, autosomal recessive 49
Parent terms: is a autosomal recessive nonsyndromic deafness
Evidence codes: IEA electronic annotation

Associated genes (1):
- marveld2 (MARVEL domain containing 2): implicated via orthology, IEA based on MARVELD2 (Hsa), Marveld2 (Mmu)
